GO term: P450-containing electron transport chain
Species: Canis lupus familiaris
Database: Gene Ontology annotations
Description: A electron transport chain in which one or more electron carriers operate to transfer electrons from donors to a cytochrome P450 protein or domain. Electron carriers operating in this chain include FAD-containing flavoproteins or domains, FMN domains, ferredoxins and cytochrome b5. The reduced cytochrome P450 functions as the terminal oxidase and participates in a wide range of biochemical pathways.
Identifier: GO:0140647
Parent terms: is a electron transport chain
Aspect: biological process
Evidence codes: IEA electronic annotation

Genes annotated directly (2):
- FDX1 (ferredoxin 1): involved in, IEA
- FDX2 (ferredoxin 2): involved in, IEA
